GO term: mRNA 3'-UTR binding
Species: Gallus gallus
Database: Gene Ontology annotations
Description: Binding to a 3' untranslated region of an mRNA molecule.
Identifier: GO:0003730
Synonyms: mRNA 3' UTR binding
Parent terms: is a mRNA binding
Child terms with annotated genes: mRNA 3'-UTR AU-rich region binding (15)
Aspect: molecular function
Evidence codes: IBA biological aspect of ancestor; IDA direct assay; IEA electronic annotation; ISS sequence or structural similarity

Genes annotated directly (6):
- RBM24 (RNA binding motif protein 24): enables, ISS; IBA
- KHSRP (KH-type splicing regulatory protein): enables, IDA PMID:11781334; IBA
- NICOL1 (NELL2 interacting cell ontogeny regulator 1): enables, ISS
- IGF2BP1 (insulin like growth factor 2 mRNA binding protein 1): enables, IBA; IEA; ISS
- IGF2BP3 (insulin like growth factor 2 mRNA binding protein 3): enables, IBA; IEA; ISS
- PUM1 (pumilio RNA binding family member 1): enables, ISS; IBA

Genes annotated directly: enables, IBA (18):
BOLL, CELF1, CELF2, FUBP1, FUBP3, HNRNPA1, HNRNPA3, LARP4B, LRPPRC, PABPC1, PABPC1L, PABPC4, RBM38, RBMS1, RBMS2, SECISBP2L, SLIRP, ZAR1

Genes annotated directly: enables, IEA; IBA (5):
- CPEB1 (cytoplasmic polyadenylation element binding protein 1)
- CPEB2 (cytoplasmic polyadenylation element binding protein 2)
- CPEB3 (cytoplasmic polyadenylation element binding protein 3)
- CPEB4 (cytoplasmic polyadenylation element binding protein 4)
- DAZL (deleted in azoospermia like)

Genes annotated directly: enables, IEA (25):
- A0A8V0XD43
- ARPP21 (cAMP regulated phosphoprotein 21)
- AUH (AU RNA binding methylglutaconyl-CoA hydratase)
- CRYZ (crystallin zeta)
- DDX5 (DEAD-box helicase 5)
- DHX36 (DEAH-box helicase 36)
- DND1 (DND microRNA-mediated repression inhibitor 1)
- ELAVL1 (ELAV like RNA binding protein 1)
- ELAVL4 (ELAV like RNA binding protein 4)
- HNRNPU (heterogeneous nuclear ribonucleoprotein U)
- LARP1 (La ribonucleoprotein domain family member 1)
- PCBP4 (poly(rC) binding protein 4)
- QKI (QKI, KH domain containing RNA binding)
- RBM47 (RNA binding motif protein 47)
- RC3H1 (ring finger and CCCH-type domains 1)
- RNF20 (ring finger protein 20)
- RNPS1 (RNA binding protein with serine rich domain 1)
- RPL5 (ribosomal protein L5)
- RPS7 (ribosomal protein S7)
- RSL1D1 (ribosomal L1 domain containing 1)
- TARDBP (TAR DNA binding protein)
- TIAL1 (TIA1 cytotoxic granule associated RNA binding protein like 1)
- UTP23 (UTP23, small subunit processome component)
- ZC3H12A (zinc finger CCCH-type containing 12A)
- ZC3H14 (zinc finger CCCH-type containing 14)

Genes annotated directly: enables, IBA; IEA (10):
ANGEL2, FMR1, FXR1, GEMIN5, IGF2BP2, PUM2, RBMS3, SECISBP2, SERBP1, ZAR1L

Further genes annotated to more specific terms (8):
AGO2, ARID5A, EXOSC8, HNRNPA0, MEX3D, NUDT21, ZFP36L1, ZFP36L2
